Organism: Mus musculus
Source: miEAA, NPInter mature

microRNAs (12):
mmu-miR-449c-5p mmu-miR-194-5p mmu-miR-7a-5p mmu-miR-449b mmu-miR-877-5p mmu-miR-802-5p mmu-miR-191-5p mmu-miR-185-5p mmu-miR-7b-5p mmu-miR-34b-5p mmu-miR-34c-5p mmu-miR-449a-5p

microRNA set: NONMMUG027081
